# CEPHALOTHIN SODIUM

Organism: Homo sapiens
Source: DSigDB
Evidence: text mining of abstracts

Genes named with it (2):
- STX2 (syntaxin 2): PMID 23350641, 23350641, 24708594, 24475329, 23539437
- KSR1 (kinase suppressor of ras 1): PMID 24031914, 22671692, 20039796, 23464928, 20646877, 22099006
